# protein sequestering activity

Organism: Rattus norvegicus
Source: Gene Ontology annotations
Aspect: molecular function
Evidence codes: IBA biological aspect of ancestor; IDA direct assay; IEA electronic annotation; IPI physical interaction; ISO sequence orthology; ISS sequence or structural similarity

Binding to a protein to prevent it from interacting with other partners or to inhibit its localization to the area of the cell or complex where it is active.

Genes annotated directly (12):
- Cabp1 (calcium binding protein 1): enables, IDA (has input Nsmf; part of negative regulation of protein import into nucleus) PMID:18303947; IPI with Nsmf PMID:18303947
- Castor1 (cytosolic arginine sensor for mTORC1 subunit 1): enables, ISS; IEA; ISO
- Dzip1 (DAZ interacting zinc finger protein 1): enables, IBA; IEA; ISO
- Ikbip (IKBKB interacting protein): enables, ISS (part of negative regulation of canonical NF-kappaB signal transduction; occurs in endoplasmic reticulum membrane)
- Inha (inhibin subunit alpha): contributes to, IEA; ISO
- Inhba (inhibin subunit beta A): contributes to, IEA; ISO
- Nfkbia (NFKB inhibitor alpha): enables, ISS; IBA; ISO
- Nfkbie (NFKB inhibitor epsilon): enables, IBA; IEA; ISO
- Sqstm1 (sequestosome 1): enables, ISS; IEA; ISO
- Tmem25 (transmembrane protein 25): enables, IEA
- Tmsb4x (thymosin beta 4, X-linked): enables, IBA; ISO
- Ywhag (tyrosine 3-monooxygenase/tryptophan 5-monooxygenase activation protein, gamma): enables, ISS; IEA; ISO

Genes annotated directly: enables, ISO (29):
Cd46 Cdkn1a Ctnnd1 Fstl4 Grem1 Grm1 Hspa5 Insig1 Kifbp Laptm5 Lrrc15 Mdfi Mgrn1 Nbl1 Nfkb1 Pdcd5 Plin1 Rbck1 Sdcbp Sfn Sri Stat3 Stk11ip Tacc3 Tarbp2
Thra Vopp1 Ywhae Znfx1

Genes annotated directly: enables, IEA; ISO (20):
- Brap (BRCA1 associated protein)
- Cer1 (cerberus 1, DAN family BMP antagonist)
- Ddx56 (DEAD-box helicase 56)
- Flna (filamin A)
- Grem2 (gremlin 2, DAN family BMP antagonist)
- Insig2 (insulin induced gene 2)
- Nck1 (NCK adaptor protein 1)
- Pmepa1 (prostate transmembrane protein, androgen induced 1)
- Sag (S-antigen visual arrestin)
- Sec14l1 (SEC14-like lipid binding 1)
- Sesn2 (sestrin 2)
- Smad6 (SMAD family member 6)
- Snca (synuclein alpha)
- Spi1 (Spi-1 proto-oncogene)
- Sufu (SUFU negative regulator of hedgehog signaling)
- Tmc8 (transmembrane channel-like 8)
- Ttc36 (tetratricopeptide repeat domain 36)
- Upf3a (UPF3A, regulator of nonsense mediated mRNA decay)
- Ywhab (tyrosine 3-monooxygenase/tryptophan 5-monooxygenase activation protein, beta)
- Znrd2 (zinc ribbon domain containing 2)

Genes annotated directly: enables, IBA (8):
- Tmsb15a (thymosin beta 15a)
- Pxn (paxillin)
- Tmsb15b2 (thymosin beta 15B2)
- Tmsb4xl2 (thymosin beta 4, X-linked like 2)
- AABR07029741.3
- Tmsb10 (thymosin, beta 10)
- LOC120094392 (thymosin beta-4-like)
- Tmsb10l2 (thymosin, beta 10 like 2)

Genes annotated directly: enables, ISS; ISO (7):
Cd59b, Clu, Dbn1, Gabarap, Impact, Smo, Ywhaz

Identifier: GO:0140311
Parent terms: is a molecular sequestering activity
Child terms with annotated genes: actin monomer sequestering activity (2)
